PREGNANT MARE SERUM GONADOTROPIN
Homo sapiens, DGIdb

Targets (11):
- BAX (BCL2 associated X, apoptosis regulator): NCI
- BCL2 (BCL2 apoptosis regulator): NCI
- CLU (clusterin): NCI
- GCLM (glutamate-cysteine ligase modifier subunit): NCI
- IGFBP4 (insulin like growth factor binding protein 4): NCI
- MYC (MYC proto-oncogene, bHLH transcription factor): NCI
- NOS2 (nitric oxide synthase 2): NCI
- PLAU (plasminogen activator, urokinase): NCI
- PRL (prolactin): NCI
- TAC1 (tachykinin precursor 1): NCI
- TMSB10 (thymosin beta 10): NCI
